Organism: Xenopus tropicalis
Source: Gene Ontology annotations
Aspect: biological process
Evidence codes: IBA biological aspect of ancestor; IEA electronic annotation; ISS sequence or structural similarity

Genes annotated directly (3):
- ankh (ANKH inorganic pyrophosphate transport regulator): acts upstream of or within, IEA
- slc37a2 (solute carrier family 37 (glucose-6-phosphate transporter), member 2): acts upstream of or within, ISS
- xpr1 (xenotropic and polytropic retrovirus receptor 1): acts upstream of or within, ISS

Genes annotated directly: involved in, IBA (6):
cd151 slc20a1 slc20a2 slc25a3 slc37a1 slc37a4

GO term: phosphate ion transmembrane transport
The process in which a phosphate is transported across a membrane.
Identifier: GO:0035435
Synonyms: phosphate ion membrane transport
Parent terms: is a phosphate ion transport; is a transmembrane transport
Child terms with annotated genes: mitochondrial phosphate ion transmembrane transport (1)
